microRNA set: aminoacyl-tRNA metabolism involved in translational fidelity (GO:0106074)
Species: Homo sapiens
Database: miEAA, GO Annotations indirect mature

microRNAs (39):
- hsa-miR-1273h-5p
- hsa-miR-181b-5p
- hsa-miR-6847-3p
- hsa-miR-6799-5p
- hsa-miR-6788-5p
- hsa-miR-6785-5p
- hsa-miR-665
- hsa-miR-485-5p
- hsa-miR-6780a-5p
- hsa-miR-4478
- hsa-miR-940
- hsa-miR-24-3p
- hsa-miR-30b-3p
- hsa-miR-214-5p
- hsa-miR-564
- hsa-miR-30c-1-3p
- hsa-miR-7160-5p
- hsa-miR-1827
- hsa-miR-149-3p
- hsa-miR-3689a-3p
- hsa-miR-6883-5p
- hsa-miR-7106-5p
- hsa-miR-4728-5p
- hsa-miR-3689b-3p
- hsa-miR-6808-5p
- hsa-miR-4768-3p
- hsa-miR-6893-5p
- hsa-miR-4649-3p
- hsa-miR-4284
- hsa-miR-6089
- hsa-miR-887-5p
- hsa-miR-6779-5p
- hsa-miR-6811-3p
- hsa-miR-30c-2-3p
- hsa-miR-3689c
- hsa-miR-6514-3p
- hsa-miR-4722-5p
- hsa-miR-3929
- hsa-miR-6884-5p
